# Charcot-Marie-Tooth disease recessive intermediate C

Organism: Rattus norvegicus
Source: Rat Genome Database disease ontology annotations
Evidence codes: ISO sequence orthology

A Charcot-Marie-Tooth disease intermediate type that has material basis in homozygous or compound heterozygous mutation in the PLEKHG5 gene on chromosome 1p36.

Genes annotated directly (1):
- Plekhg5 (pleckstrin homology and RhoGEF domain containing G5): ISO from OMIM; ISO from ClinVar PMID:16199547

Identifier: DOID:0110198
Synonyms: autosomal recessive intermediate Charcot-Marie-Tooth disease type C; CHARCOT-MARIE-TOOTH NEUROPATHY, RECESSIVE INTERMEDIATE C; CMTRIC; RI-CMTC; RI-CMT type C
Parent terms: is a Charcot-Marie-Tooth disease intermediate type; is a autosomal recessive disease
